Organism: Homo sapiens
Source: ChEA3 tissue library, hematopoietic
Content: genes co-expressed with the factor in samples of this tissue

Co-expressed genes (300):
B3GNTL1P2, RP4-744I24.4, AC243687.1, PRELID3BP5, RASSF2, ZFX, RPS4Y2, RAB11AP1, FBXW4, TUBA8, RP11-291L19.1, OTUD5, FBXL3, PLEKHM1, TBC1D10A, TUBA4B, AC254944.1, NIFKP2, LNX1, ZFAND2A, TUBA4A, IGBP1P3, RPL23AP22, RP11-481H12.1, RP11-641C17.2,
AC018463.5, TMEM220, PPIAP9, CTD-2325A15.3, PPIAP15, ZNF579, AC241585.1, RP11-440K22.1, AC090804.1, KRTAP5-8, AC019050.1, DUSP16, RP3-347M6.1, SIPA1, DDR1, MTND4P19, RPL17P12, AC105342.1, EPC2, WRN, KDM3A, CTC-448F2.3, AC005154.7, LEMD1, TMEM167B,
CNTLN, EXOC5P1, GOLGA3, SNX2, MND1, AC073465.3, TAGLN2P1, MIMS1, RPL23AP41, SERP1, GNPTAB, SNAPC4, CD209, TPRX1, KLHL28, APOL3, CISD3, MGAT4A, SUPT4H1, THRAP3, AC005517.3, BRD7P5, RP4-566D2.1, TPGS1, RP13-235E23.1,
CTD-2026D20.3, SEPTIN7P4, AOX3P, POLR3E, AC009263.2, HBS1L, GRK1, RP11-366I13.3, CCDC17, RP11-638I8.1, CNTN4, RAB7A, SMIM11, TTC32, BRD7P2, BRICD5, CHTOP, STRAP, THRAP3P1, FAM53C, PPIAP24, RP11-9L18.2, BTG3, FAM74A4, VWA7,
SSU72, SH2D4A, MTCH2, UBOX5, PSMC1P8, PPIAP13, TEKT2, RNF217, UBL3, RP11-646I19.1, SPRY3, RP1-145M24.1, RCAN1, CTD-2046J7.1, FKBP4P1, TAX1BP1, FAM228A, ATOSA, ARHGAP11B, RP11-317N8.4, RP11-154P18.2, C2CD4A, XCR1, KRAS, SACK1E,
RABAC1, FUT3, COX19, HES3, ARID5A, CATSPERD, RP11-312J18.3, ZPBP2, FAM47DP, HNRNPA1P53, KLHL33, RP11-611O2.3, RP11-307L3.2, PPP4R1L, MOB1A, AARS2, CDK11A, MRFAP1, RB1, CAPN6, RAG1, BNIP3P5, GADD45B, MMADHC, ACE,
ANAPC16, AF186192.5, AP000620.1, SLC15A4, STX1B, EXOC5, YTHDF3, MSRB1P1, GOLGA4, ST8SIA3, CAMTA1, RP11-481K9.4, RPL7P37, BAG4, OSTCP4, CTD-2501B8.5, P2RX6, RP11-147I3.1, RP11-619A10.1, CCDC85C, CD74, RFTN2, KLHL35, SLC25A5P6, TRIP6,
UBE2A, TMEM33, LINC00674, RP11-329J18.4, HLA-DMA, CAVIN4, PLSCR1, PHIP, CELA3B, MRPL13, RPL7P39, RP11-373E16.1, ENPP5, ZNF398, PPIAP28, AC144530.1, IQCC, HNRNPA1P58, AC091654.7, RP11-7F18.1, RPS27AP1, RP11-586D19.1, GRM4, ELOCP33, BRD7,
RNF215, MTND6P5, GIMAP1, ZNF90P1, RP11-5P22.1, CH17-12M21.1, C2orf69P1, RP11-473O4.1, CLDND2, MTMR6, MCOLN2, CIMIP4, SPTBN1, SMAD1, G3BP2, ACTBP7, RPL21P6, RPL10AP5, RNF149, RP11-23E10.4, TBC1D10C, AC022819.1, RP11-454H13.1, CERS5, KBTBD2,
RP11-64C12.9, RP3-522P13.1, ZDHHC8, PGLS, AKIRIN2, RP11-305B6.1, RPL22P19, GPX1P1, LRIG1, SFR1, RPL7P50, HNRNPA1P44, LIN7C, AC245100.1, GPX1P2, REPS1, HNRNPA1P57, PSMC1, UBAP1, IRF9, LAPTM5, HMGN1P10, HNRNPA1P32, RAB1C, ITGAE,
PPIAP21, MLF2, EWSR1, REPIN1, AC241377.1, ZFP90, CXXC5, P2RY13, NDNF, RPL5P27, ACAA1, SMUG1, GNG11, HOXD10, CLK1, TIGIT, RP11-963H4.2, CATSPER2P1, ATP6V0B, TXLNG, CMTM6, ACTBP9, PRPF38AP1, RP11-57G10.1, SLC25A5P5,
PSMD6, HIVEP2, TC2N, RP11-12M9.3, HNRNPA1P39, POLR2I, RPL34P33, CHIAP2, CTD-2331H12.5, ITPKB, MTND1P11, SLC25A5P1, RP11-473P24.2, FAXC, PELI1, BTG1, NLRP2B, AC110299.5, DEPP1, SNRPEP3, AP000797.2, PPP3CA, RIN1, HMCES, SETP1

Transcription factor: ZNF281 (zinc finger protein 281)
